ficolin-1-rich granule lumen (GO:1904813)
Homo sapiens, miEAA, GO Annotations indirect mature

microRNAs (1553):
hsa-miR-4296, hsa-miR-4446-5p, hsa-miR-19b-1-5p, hsa-miR-5193, hsa-miR-3175, hsa-miR-6507-3p, hsa-miR-449c-5p, hsa-miR-27a-3p, hsa-let-7a-5p, hsa-miR-1304-3p, hsa-miR-3685, hsa-miR-548l, hsa-miR-4731-3p, hsa-miR-6511b-5p, hsa-miR-34b-3p, hsa-miR-423-3p, hsa-miR-4329, hsa-miR-493-3p, hsa-miR-6805-5p, hsa-miR-548at-5p, hsa-miR-937-5p, hsa-miR-4254, hsa-miR-20a-3p, hsa-miR-509-3-5p, hsa-miR-4325,
hsa-miR-4774-3p, hsa-miR-186-3p, hsa-miR-92a-2-5p, hsa-miR-8485, hsa-miR-32-3p, hsa-miR-4698, hsa-miR-548b-5p, hsa-miR-379-5p, hsa-miR-4716-5p, hsa-miR-4725-3p, hsa-miR-4694-3p, hsa-miR-513a-5p, hsa-miR-133a-3p, hsa-miR-4446-3p, hsa-miR-132-3p, hsa-miR-4436a, hsa-miR-4787-5p, hsa-miR-196a-3p, hsa-miR-4700-3p, hsa-miR-4322, hsa-miR-6828-3p, hsa-miR-641, hsa-miR-3151-5p, hsa-miR-148a-5p, hsa-miR-6720-5p,
hsa-miR-1306-3p, hsa-miR-4747-5p, hsa-miR-4680-3p, hsa-miR-1276, hsa-miR-7160-5p, hsa-miR-192-3p, hsa-miR-6828-5p, hsa-miR-3177-5p, hsa-miR-6844, hsa-miR-4272, hsa-miR-4292, hsa-miR-539-3p, hsa-miR-4271, hsa-miR-6128, hsa-miR-23b-3p, hsa-miR-4524a-3p, hsa-miR-490-3p, hsa-miR-4709-5p, hsa-miR-3942-3p, hsa-miR-552-3p, hsa-miR-4533, hsa-miR-4522, hsa-miR-20b-3p, hsa-miR-6165, hsa-miR-520h,
hsa-miR-6743-5p, hsa-miR-6500-5p, hsa-miR-767-3p, hsa-miR-302b-5p, hsa-miR-140-3p, hsa-miR-933, hsa-miR-4677-3p, hsa-miR-4722-5p, hsa-miR-548e-3p, hsa-miR-199b-3p, hsa-miR-5571-5p, hsa-miR-4457, hsa-miR-518a-5p, hsa-miR-6878-3p, hsa-miR-4735-5p, hsa-miR-1180-3p, hsa-miR-6890-3p, hsa-miR-4263, hsa-miR-4762-5p, hsa-let-7f-5p, hsa-miR-410-3p, hsa-miR-4433b-5p, hsa-miR-199a-3p, hsa-miR-4275, hsa-miR-6780b-5p,
hsa-miR-300, hsa-miR-323a-5p, hsa-miR-132-5p, hsa-miR-185-3p, hsa-miR-4726-5p, hsa-miR-3662, hsa-miR-1251-5p, hsa-miR-19b-3p, hsa-miR-151b, hsa-miR-935, hsa-miR-4290, hsa-miR-6818-3p, hsa-miR-383-3p, hsa-miR-4653-5p, hsa-miR-16-1-3p, hsa-miR-4723-5p, hsa-miR-6504-3p, hsa-miR-1255b-5p, hsa-miR-367-5p, hsa-miR-4468, hsa-miR-153-3p, hsa-miR-520d-5p, hsa-miR-4716-3p, hsa-miR-4454, hsa-miR-548h-3p,
hsa-miR-214-3p, hsa-miR-6720-3p, hsa-miR-4659b-3p, hsa-miR-19a-3p, hsa-miR-3194-5p, hsa-miR-6892-5p, hsa-miR-4282, hsa-miR-452-3p, hsa-miR-6782-5p, hsa-let-7e-5p, hsa-miR-587, hsa-miR-548v, hsa-miR-6768-5p, hsa-miR-6741-3p, hsa-miR-1287-5p, hsa-miR-378d, hsa-miR-141-5p, hsa-miR-6824-3p, hsa-miR-4484, hsa-miR-362-5p, hsa-miR-4797-5p, hsa-miR-3679-3p, hsa-miR-576-5p, hsa-miR-5696, hsa-miR-20b-5p,
hsa-miR-569, hsa-miR-7703, hsa-miR-769-5p, hsa-miR-4726-3p, hsa-miR-92b-3p, hsa-miR-374c-3p, hsa-miR-129-5p, hsa-miR-3622b-3p, hsa-miR-3074-3p, hsa-miR-210-3p, hsa-miR-5584-5p, hsa-miR-1203, hsa-miR-6790-3p, hsa-miR-548ab, hsa-miR-6856-5p, hsa-miR-5196-3p, hsa-miR-548z, hsa-miR-7106-5p, hsa-miR-6752-5p, hsa-miR-3922-3p, hsa-miR-510-3p, hsa-miR-106a-3p, hsa-miR-4711-3p, hsa-miR-183-5p, hsa-miR-6817-3p,
hsa-miR-33b-5p, hsa-miR-3140-3p, hsa-miR-92a-1-5p, hsa-miR-4679, hsa-miR-585-5p, hsa-miR-3117-5p, hsa-miR-582-5p, hsa-miR-6074, hsa-miR-3166, hsa-miR-6764-5p, hsa-miR-653-3p, hsa-miR-6771-3p, hsa-miR-340-5p, hsa-miR-196b-5p, hsa-miR-1205, hsa-miR-6730-5p, hsa-miR-585-3p, hsa-miR-548j-3p, hsa-miR-6129, hsa-miR-6750-5p, hsa-miR-6894-5p, hsa-miR-548ah-5p, hsa-miR-363-5p, hsa-miR-6858-5p, hsa-miR-5691,
hsa-miR-99b-5p, hsa-miR-3665, hsa-miR-30d-5p, hsa-miR-6515-5p, hsa-miR-451a, hsa-miR-6827-3p, hsa-miR-3668, hsa-miR-1255a, hsa-miR-1273h-3p, hsa-miR-6085, hsa-miR-506-5p, hsa-miR-3674, hsa-miR-4436b-5p, hsa-miR-6732-5p, hsa-miR-25-3p, hsa-miR-548as-3p, hsa-miR-195-5p, hsa-miR-499b-3p, hsa-miR-4775, hsa-miR-486-3p, hsa-miR-3198, hsa-miR-6716-5p, hsa-miR-5590-5p, hsa-miR-3143, hsa-miR-766-3p,
hsa-miR-6856-3p, hsa-miR-4779, hsa-miR-3672, hsa-miR-16-5p, hsa-miR-5698, hsa-miR-4690-5p, hsa-miR-5196-5p, hsa-miR-6772-3p, hsa-miR-6765-3p, hsa-let-7a-2-3p, hsa-miR-574-5p, hsa-miR-548bb-5p, hsa-miR-518c-5p, hsa-miR-6801-3p, hsa-miR-520d-3p, hsa-miR-6871-3p, hsa-miR-6735-3p, hsa-miR-2115-3p, hsa-miR-5010-5p, hsa-miR-4485-5p, hsa-miR-3652, hsa-miR-3677-5p, hsa-miR-548ad-3p, hsa-miR-6836-3p, hsa-miR-202-5p,
hsa-miR-6726-5p, hsa-miR-4515, hsa-miR-4739, hsa-miR-6864-3p, hsa-miR-4703-3p, hsa-miR-557, hsa-miR-4434, hsa-miR-378f, hsa-miR-219a-1-3p, hsa-miR-8059, hsa-miR-6734-5p, hsa-miR-3177-3p, hsa-miR-136-5p, hsa-miR-559, hsa-miR-6764-3p, hsa-miR-215-5p, hsa-miR-4253, hsa-miR-588, hsa-miR-4652-5p, hsa-miR-5688, hsa-miR-6788-3p, hsa-miR-320b, hsa-miR-424-3p, hsa-miR-6772-5p, hsa-miR-1247-3p,
hsa-miR-500b-5p, hsa-miR-520a-3p, hsa-miR-6875-3p, hsa-miR-4699-3p, hsa-miR-609, hsa-miR-214-5p, hsa-miR-520e-3p, hsa-miR-8058, hsa-miR-432-3p, hsa-miR-668-5p, hsa-miR-1303, hsa-miR-203a-3p, hsa-miR-92b-5p, hsa-miR-371b-5p, hsa-miR-3188, hsa-miR-4489, hsa-miR-96-5p, hsa-miR-505-5p, hsa-miR-3925-3p, hsa-miR-603, hsa-miR-4252, hsa-miR-4458, hsa-miR-4728-5p, hsa-miR-1304-5p, hsa-miR-3657,
hsa-miR-4715-3p, hsa-miR-517-5p, hsa-miR-4273, hsa-miR-660-3p, hsa-miR-2278, hsa-miR-6757-3p, hsa-miR-34c-5p, hsa-miR-6827-5p, hsa-miR-4317, hsa-miR-6830-5p, hsa-miR-3688-3p, hsa-miR-6515-3p, hsa-miR-127-3p, hsa-miR-3943, hsa-miR-103a-2-5p, hsa-miR-1273h-5p, hsa-miR-507, hsa-miR-7-1-3p, hsa-miR-8061, hsa-miR-5690, hsa-miR-5703, hsa-miR-3921, hsa-miR-6861-5p, hsa-miR-301b-5p, hsa-miR-30b-5p,
hsa-miR-6131, hsa-miR-1302, hsa-miR-4667-5p, hsa-miR-3190-5p, hsa-miR-151a-5p, hsa-miR-4684-5p, hsa-miR-7161-5p, hsa-miR-4659a-3p, hsa-miR-6721-5p, hsa-miR-548c-5p, hsa-miR-338-3p, hsa-miR-3944-5p, hsa-miR-411-5p, hsa-miR-150-5p, hsa-miR-3173-3p, hsa-miR-6516-5p, hsa-miR-3126-5p, hsa-miR-548d-5p, hsa-miR-186-5p, hsa-miR-4486, hsa-miR-548c-3p, hsa-miR-6776-3p, hsa-miR-4477b, hsa-miR-4741, hsa-miR-6722-5p,
hsa-miR-4301, hsa-miR-1292-5p, hsa-miR-550a-3p, hsa-miR-4692, hsa-miR-4668-3p, hsa-miR-1244, hsa-miR-185-5p, hsa-miR-3620-5p, hsa-miR-548aj-3p, hsa-miR-6859-5p, hsa-miR-6875-5p, hsa-miR-155-5p, hsa-miR-2114-5p, hsa-miR-7844-5p, hsa-miR-6731-5p, hsa-miR-563, hsa-miR-4433a-3p, hsa-miR-6079, hsa-miR-4478, hsa-miR-548a-5p, hsa-miR-4768-3p, hsa-miR-6825-5p, hsa-miR-4653-3p, hsa-miR-183-3p, hsa-miR-30c-1-3p,
hsa-miR-510-5p, hsa-miR-1249-5p, hsa-miR-4645-5p, hsa-miR-224-5p, hsa-miR-3622a-5p, hsa-miR-6738-3p, hsa-miR-221-3p, hsa-miR-7151-3p, hsa-miR-4524a-5p, hsa-miR-548au-3p, hsa-miR-548ai, hsa-miR-4732-5p, hsa-miR-4650-3p, hsa-miR-8082, hsa-miR-5189-5p, hsa-miR-708-5p, hsa-miR-4262, hsa-miR-367-3p, hsa-miR-4295, hsa-miR-5584-3p, hsa-miR-520g-3p, hsa-miR-378b, hsa-miR-370-3p, hsa-miR-129-2-3p, hsa-miR-4261,
hsa-miR-181a-2-3p, hsa-miR-8064, hsa-miR-1470, hsa-miR-1285-3p, hsa-miR-1226-3p, hsa-miR-146b-5p, hsa-let-7c-5p, hsa-let-7d-5p, hsa-miR-2682-3p, hsa-miR-21-5p, hsa-miR-106b-5p, hsa-miR-4794, hsa-miR-10b-5p, hsa-miR-5006-3p, hsa-miR-93-5p, hsa-miR-93-3p, hsa-miR-548ar-3p, hsa-miR-6876-3p, hsa-miR-1267, hsa-miR-3150a-3p, hsa-miR-5585-5p, hsa-miR-487a-3p, hsa-miR-4732-3p, hsa-miR-302c-3p, hsa-miR-3680-3p,
hsa-miR-3159, hsa-miR-6797-5p, hsa-miR-1257, hsa-miR-324-3p, hsa-miR-548ak, hsa-miR-146a-5p, hsa-miR-149-3p, hsa-miR-7705, hsa-miR-6852-5p, hsa-miR-378e, hsa-miR-6801-5p, hsa-miR-5693, hsa-miR-7848-3p, hsa-miR-98-5p, hsa-miR-1275, hsa-miR-6890-5p, hsa-miR-2053, hsa-miR-451b, hsa-miR-454-3p, hsa-miR-4306, hsa-miR-4677-5p, hsa-miR-4297, hsa-miR-7108-3p, hsa-miR-377-5p, hsa-miR-4667-3p,
hsa-miR-4268, hsa-miR-4451, hsa-miR-4318, hsa-miR-6826-3p, hsa-miR-4524b-3p, hsa-miR-143-5p, hsa-miR-1321, hsa-miR-6736-5p, hsa-miR-2110, hsa-miR-554, hsa-miR-3689d, hsa-miR-302c-5p, hsa-miR-4743-5p, hsa-miR-504-3p, hsa-miR-599, hsa-miR-4728-3p, hsa-miR-5006-5p, hsa-miR-200b-5p, hsa-miR-6773-3p, hsa-miR-200a-3p, hsa-miR-4308, hsa-miR-6510-5p, hsa-miR-6780a-3p, hsa-miR-6810-5p, hsa-miR-4665-5p,
hsa-miR-5089-5p, hsa-miR-640, hsa-miR-296-3p, hsa-miR-548u, hsa-miR-8089, hsa-miR-455-5p, hsa-miR-8055, hsa-miR-4689, hsa-miR-6769b-3p, hsa-miR-4756-5p, hsa-miR-3182, hsa-miR-3145-5p, hsa-miR-4770, hsa-miR-7152-5p, hsa-miR-4801, hsa-miR-653-5p, hsa-miR-6822-5p, hsa-miR-6132, hsa-miR-4771, hsa-miR-3133, hsa-miR-103b, hsa-miR-5192, hsa-miR-644a, hsa-miR-643, hsa-miR-2861,
hsa-miR-622, hsa-miR-6069, hsa-miR-5697, hsa-miR-484, hsa-miR-3202, hsa-miR-33a-3p, hsa-miR-4302, hsa-miR-612, hsa-miR-4731-5p, hsa-miR-4504, hsa-miR-6788-5p, hsa-miR-5591-5p, hsa-miR-660-5p, hsa-miR-920, hsa-miR-5088-5p, hsa-miR-4650-5p, hsa-miR-142-5p, hsa-miR-3689c, hsa-miR-627-3p, hsa-miR-502-5p, hsa-let-7g-3p, hsa-miR-6805-3p, hsa-miR-8065, hsa-miR-600, hsa-miR-4712-3p,
hsa-miR-4697-3p, hsa-miR-4304, hsa-miR-4664-5p, hsa-miR-619-5p, hsa-miR-7855-5p, hsa-miR-429, hsa-miR-6808-3p, hsa-miR-573, hsa-miR-7977, hsa-miR-4452, hsa-miR-128-3p, hsa-miR-3126-3p, hsa-miR-4639-3p, hsa-miR-3187-3p, hsa-miR-548n, hsa-miR-6832-5p, hsa-miR-6843-3p, hsa-miR-548ag, hsa-miR-548e-5p, hsa-miR-590-3p, hsa-miR-6794-5p, hsa-miR-7157-5p, hsa-miR-6078, hsa-miR-433-3p, hsa-miR-548ac,
hsa-miR-759, hsa-miR-4724-5p, hsa-miR-3129-5p, hsa-miR-6869-5p, hsa-miR-1262, hsa-miR-5582-5p, hsa-miR-6891-5p, hsa-miR-4701-5p, hsa-miR-301b-3p, hsa-miR-6514-3p, hsa-miR-1234-3p, hsa-miR-328-3p, hsa-miR-4441, hsa-miR-3670, hsa-miR-3664-3p, hsa-miR-378i, hsa-miR-6745, hsa-miR-6895-5p, hsa-miR-3907, hsa-miR-371b-3p, hsa-miR-330-5p, hsa-miR-3690, hsa-miR-371a-5p, hsa-miR-7-2-3p, hsa-miR-4438,
hsa-let-7c-3p, hsa-miR-4455, hsa-miR-133a-5p, hsa-miR-6796-5p, hsa-miR-15a-5p, hsa-miR-6798-3p, hsa-miR-671-5p, hsa-miR-4496, hsa-miR-31-3p, hsa-miR-1468-3p, hsa-miR-758-5p, hsa-miR-6870-3p, hsa-miR-1178-3p, hsa-miR-4456, hsa-miR-513b-5p, hsa-miR-922, hsa-miR-515-5p, hsa-miR-2467-3p, hsa-miR-3157-3p, hsa-miR-4498, hsa-miR-6815-5p, hsa-miR-27b-3p, hsa-miR-124-3p, hsa-miR-1179, hsa-miR-501-5p,
hsa-miR-4476, hsa-miR-539-5p, hsa-miR-181d-5p, hsa-miR-1225-3p, hsa-miR-1268a, hsa-miR-634, hsa-miR-514a-5p, hsa-miR-6811-5p, hsa-miR-6124, hsa-miR-509-5p, hsa-miR-6852-3p, hsa-miR-3162-5p, hsa-miR-130b-5p, hsa-miR-548d-3p, hsa-miR-4648, hsa-miR-769-3p, hsa-miR-5695, hsa-miR-6831-5p, hsa-miR-378h, hsa-miR-370-5p, hsa-miR-383-5p, hsa-miR-483-5p, hsa-miR-95-5p, hsa-miR-3609, hsa-miR-3064-3p,
hsa-miR-3646, hsa-miR-2052, hsa-miR-548m, hsa-miR-520c-3p, hsa-miR-3692-3p, hsa-miR-4753-3p, hsa-miR-520a-5p, hsa-miR-369-5p, hsa-miR-4666a-5p, hsa-miR-2276-3p, hsa-miR-6870-5p, hsa-miR-7114-5p, hsa-miR-4420, hsa-miR-200a-5p, hsa-miR-6088, hsa-miR-1266-5p, hsa-miR-6738-5p, hsa-miR-330-3p, hsa-miR-6755-3p, hsa-miR-378a-3p, hsa-miR-381-3p, hsa-miR-335-5p, hsa-miR-3158-3p, hsa-miR-6833-3p, hsa-miR-616-5p,
hsa-miR-3139, hsa-miR-125b-5p, hsa-miR-455-3p, hsa-miR-487b-5p, hsa-miR-3681-3p, hsa-miR-6891-3p, hsa-miR-6759-3p, hsa-miR-4524b-5p, hsa-miR-4470, hsa-miR-4425, hsa-miR-6753-5p, hsa-miR-548s, hsa-miR-372-3p, hsa-miR-548ae-3p, hsa-miR-548am-5p, hsa-miR-548y, hsa-miR-450a-2-3p, hsa-miR-125b-2-3p, hsa-miR-449b-3p, hsa-miR-4722-3p, hsa-miR-4733-3p, hsa-miR-4685-3p, hsa-miR-1250-3p, hsa-miR-6829-3p, hsa-miR-939-3p,
hsa-miR-7853-5p, hsa-miR-4786-5p, hsa-miR-6506-5p, hsa-miR-154-3p, hsa-miR-548az-3p, hsa-miR-1292-3p, hsa-miR-4500, hsa-miR-5190, hsa-miR-6514-5p, hsa-miR-5001-3p, hsa-miR-1296-3p, hsa-miR-4469, hsa-miR-4427, hsa-miR-335-3p, hsa-miR-766-5p, hsa-miR-302d-5p, hsa-miR-4645-3p, hsa-miR-190a-3p, hsa-miR-1296-5p, hsa-miR-218-5p, hsa-miR-29b-3p, hsa-miR-4721, hsa-miR-891b, hsa-miR-4298, hsa-miR-6807-5p,
hsa-miR-4448, hsa-miR-548a-3p, hsa-miR-3612, hsa-miR-4511, hsa-miR-4714-3p, hsa-miR-764, hsa-miR-6086, hsa-miR-100-5p, hsa-miR-6075, hsa-miR-1915-3p, hsa-miR-512-3p, hsa-miR-7106-3p, hsa-miR-5093, hsa-miR-7111-3p, hsa-miR-503-5p, hsa-miR-1224-5p, hsa-miR-802, hsa-miR-942-3p, hsa-miR-527, hsa-miR-760, hsa-miR-944, hsa-miR-3927-3p, hsa-miR-181a-5p, hsa-miR-5582-3p, hsa-miR-6781-3p,
hsa-miR-33a-5p, hsa-miR-605-3p, hsa-miR-1253, hsa-miR-25-5p, hsa-miR-302a-5p, hsa-miR-525-5p, hsa-miR-589-3p, hsa-miR-34b-5p, hsa-miR-642a-3p, hsa-miR-497-5p, hsa-miR-320a-3p, hsa-miR-211-5p, hsa-miR-374a-5p, hsa-miR-6809-3p, hsa-miR-6831-3p, hsa-miR-1208, hsa-miR-99b-3p, hsa-miR-1911-3p, hsa-miR-6081, hsa-miR-4649-3p, hsa-miR-23a-5p, hsa-miR-1260b, hsa-miR-1913, hsa-miR-5007-5p, hsa-miR-4258,
hsa-miR-6758-5p, hsa-miR-2114-3p, hsa-miR-5787, hsa-miR-1252-5p, hsa-miR-1294, hsa-miR-6865-5p, hsa-miR-1827, hsa-miR-876-3p, hsa-miR-6746-5p, hsa-miR-3150b-3p, hsa-miR-219a-5p, hsa-miR-4509, hsa-miR-513a-3p, hsa-miR-544b, hsa-miR-3127-5p, hsa-miR-3135b, hsa-miR-7975, hsa-miR-548f-3p, hsa-miR-204-5p, hsa-miR-6794-3p, hsa-miR-8076, hsa-miR-4638-5p, hsa-miR-548q, hsa-miR-10a-3p, hsa-miR-525-3p,
hsa-miR-136-3p, hsa-miR-1228-5p, hsa-miR-4328, hsa-miR-6846-3p, hsa-miR-8067, hsa-miR-101-3p, hsa-miR-6808-5p, hsa-miR-548as-5p, hsa-miR-4644, hsa-miR-4799-5p, hsa-miR-4744, hsa-miR-181b-5p, hsa-miR-6791-3p, hsa-miR-6130, hsa-miR-6874-5p, hsa-miR-193a-3p, hsa-miR-8063, hsa-miR-4784, hsa-miR-548x-3p, hsa-miR-3190-3p, hsa-miR-676-5p, hsa-miR-125a-3p, hsa-miR-548p, hsa-miR-154-5p, hsa-miR-181b-3p,
hsa-miR-6884-5p, hsa-miR-892c-5p, hsa-miR-5001-5p, hsa-miR-4774-5p, hsa-miR-596, hsa-miR-4303, hsa-miR-152-3p, hsa-miR-3918, hsa-miR-3975, hsa-miR-5586-3p, hsa-miR-4760-5p, hsa-miR-6818-5p, hsa-miR-6747-5p, hsa-miR-4799-3p, hsa-miR-5000-3p, hsa-miR-1233-5p, hsa-miR-670-3p, hsa-miR-3909, hsa-miR-668-3p, hsa-miR-3127-3p, hsa-miR-1185-5p, hsa-miR-187-5p, hsa-miR-651-3p, hsa-miR-4763-3p, hsa-miR-506-3p,
hsa-miR-3161, hsa-miR-4294, hsa-miR-222-5p, hsa-miR-5007-3p, hsa-miR-4251, hsa-miR-4281, hsa-miR-499a-3p, hsa-miR-425-3p, hsa-miR-129-1-3p, hsa-miR-337-3p, hsa-miR-3187-5p, hsa-miR-6895-3p, hsa-miR-6881-3p, hsa-miR-5588-3p, hsa-miR-543, hsa-miR-216a-5p, hsa-miR-548ay-3p, hsa-miR-302a-3p, hsa-miR-3613-3p, hsa-miR-526b-5p, hsa-miR-892a, hsa-miR-5000-5p, hsa-miR-656-5p, hsa-miR-941, hsa-miR-1226-5p,
hsa-miR-3714, hsa-miR-580-3p, hsa-miR-6847-3p, hsa-miR-7847-3p, hsa-miR-302b-3p, hsa-miR-6771-5p, hsa-miR-545-5p, hsa-miR-8077, hsa-miR-6509-5p, hsa-miR-6813-5p, hsa-miR-664a-3p, hsa-miR-1252-3p, hsa-miR-3667-3p, hsa-miR-548o-5p, hsa-miR-8068, hsa-miR-6742-3p, hsa-miR-6744-3p, hsa-miR-7159-3p, hsa-miR-4324, hsa-miR-4740-5p, hsa-miR-215-3p, hsa-miR-4490, hsa-miR-425-5p, hsa-miR-3675-5p, hsa-miR-3200-5p,
hsa-miR-133b, hsa-miR-4299, hsa-miR-6766-5p, hsa-miR-664b-3p, hsa-miR-30b-3p, hsa-miR-548aj-5p, hsa-miR-519e-5p, hsa-miR-593-3p, hsa-miR-6783-3p, hsa-miR-324-5p, hsa-miR-4738-3p, hsa-miR-6812-3p, hsa-miR-4307, hsa-miR-4519, hsa-miR-508-5p, hsa-miR-1269b, hsa-miR-4640-3p, hsa-miR-3137, hsa-miR-361-3p, hsa-miR-18a-3p, hsa-miR-6733-5p, hsa-miR-10a-5p, hsa-miR-4772-3p, hsa-miR-548an, hsa-miR-302e,
hsa-miR-325, hsa-miR-1301-3p, hsa-miR-664a-5p, hsa-miR-3622b-5p, hsa-miR-5692a, hsa-miR-3659, hsa-miR-6848-3p, hsa-miR-4662a-3p, hsa-miR-30a-3p, hsa-miR-3915, hsa-miR-4257, hsa-miR-4755-5p, hsa-miR-4283, hsa-miR-3128, hsa-miR-891a-3p, hsa-miR-7843-3p, hsa-miR-2116-5p, hsa-miR-18b-3p, hsa-miR-8066, hsa-miR-3615, hsa-miR-449b-5p, hsa-miR-6511a-5p, hsa-miR-610, hsa-miR-4634, hsa-miR-652-5p,
hsa-miR-3934-5p, hsa-miR-548t-5p, hsa-miR-6793-3p, hsa-miR-4687-5p, hsa-miR-3911, hsa-miR-877-5p, hsa-miR-7112-5p, hsa-miR-5189-3p, hsa-miR-616-3p, hsa-miR-3147, hsa-miR-4643, hsa-miR-5589-5p, hsa-miR-570-3p, hsa-miR-4418, hsa-miR-6842-5p, hsa-miR-4753-5p, hsa-miR-29a-3p, hsa-miR-548j-5p, hsa-miR-6077, hsa-miR-3176, hsa-miR-191-3p, hsa-miR-219a-2-3p, hsa-miR-6851-5p, hsa-miR-1185-2-3p, hsa-miR-422a,
hsa-miR-222-3p, hsa-miR-373-3p, hsa-miR-143-3p, hsa-miR-548av-5p, hsa-miR-6876-5p, hsa-miR-4708-3p, hsa-miR-7850-5p, hsa-miR-3910, hsa-miR-548w, hsa-miR-200c-5p, hsa-miR-519a-3p, hsa-miR-4529-3p, hsa-miR-642b-3p, hsa-miR-4659b-5p, hsa-miR-548h-5p, hsa-miR-7113-3p, hsa-miR-369-3p, hsa-miR-449a, hsa-miR-29b-2-5p, hsa-miR-5011-5p, hsa-miR-548f-5p, hsa-miR-3145-3p, hsa-miR-570-5p, hsa-miR-4760-3p, hsa-miR-1207-5p,
hsa-miR-765, hsa-miR-6883-5p, hsa-miR-216b-3p, hsa-miR-3936, hsa-miR-7159-5p, hsa-miR-1278, hsa-miR-6892-3p, hsa-miR-3605-5p, hsa-miR-4293, hsa-miR-6880-5p, hsa-miR-1307-3p, hsa-miR-130a-3p, hsa-miR-6812-5p, hsa-miR-656-3p, hsa-miR-6868-5p, hsa-miR-6760-5p, hsa-miR-6821-3p, hsa-miR-6739-3p, hsa-miR-4640-5p, hsa-miR-4440, hsa-miR-584-5p, hsa-miR-6508-5p, hsa-miR-942-5p, hsa-miR-107, hsa-miR-584-3p,
hsa-miR-4514, hsa-miR-1343-5p, hsa-miR-2681-5p, hsa-miR-5010-3p, hsa-miR-181b-2-3p, hsa-miR-196b-3p, hsa-miR-4673, hsa-miR-519d-3p, hsa-miR-1271-5p, hsa-miR-216a-3p, hsa-miR-149-5p, hsa-miR-342-3p, hsa-miR-5011-3p, hsa-miR-6718-5p, hsa-miR-424-5p, hsa-miR-3616-5p, hsa-miR-4693-5p, hsa-miR-4651, hsa-miR-4720-5p, hsa-miR-365a-3p, hsa-miR-7111-5p, hsa-miR-579-3p, hsa-miR-135b-3p, hsa-miR-3149, hsa-miR-6072,
hsa-miR-488-3p, hsa-miR-423-5p, hsa-miR-147a, hsa-miR-6722-3p, hsa-miR-1286, hsa-miR-6134, hsa-miR-373-5p, hsa-miR-384, hsa-miR-92a-3p, hsa-miR-5089-3p, hsa-miR-6802-3p, hsa-miR-558, hsa-miR-197-3p, hsa-miR-4430, hsa-miR-6850-3p, hsa-miR-6873-3p, hsa-miR-548ar-5p, hsa-miR-499b-5p, hsa-miR-4435, hsa-miR-4284, hsa-miR-6867-3p, hsa-miR-875-3p, hsa-miR-5585-3p, hsa-miR-4516, hsa-miR-6888-3p,
hsa-miR-196a-5p, hsa-miR-6860, hsa-miR-4695-3p, hsa-miR-3935, hsa-miR-3675-3p, hsa-miR-5186, hsa-miR-2276-5p, hsa-miR-5194, hsa-miR-205-5p, hsa-miR-7854-3p, hsa-miR-545-3p, hsa-miR-4802-5p, hsa-miR-4279, hsa-miR-4725-5p, hsa-miR-331-3p, hsa-miR-1-3p, hsa-miR-548am-3p, hsa-let-7i-5p, hsa-miR-6501-5p, hsa-miR-3120-3p, hsa-miR-487a-5p, hsa-miR-184, hsa-miR-3153, hsa-miR-3663-5p, hsa-miR-608,
hsa-miR-548ad-5p, hsa-miR-6798-5p, hsa-miR-892b, hsa-miR-762, hsa-miR-320c, hsa-miR-4641, hsa-miR-8081, hsa-miR-4742-5p, hsa-miR-1289, hsa-miR-4745-5p, hsa-miR-301a-5p, hsa-miR-9500, hsa-miR-6868-3p, hsa-miR-542-3p, hsa-miR-6853-5p, hsa-miR-542-5p, hsa-miR-658, hsa-miR-5680, hsa-miR-2277-3p, hsa-miR-22-5p, hsa-miR-4310, hsa-miR-4481, hsa-miR-212-3p, hsa-miR-637, hsa-miR-365b-3p,
hsa-miR-5682, hsa-miR-3157-5p, hsa-miR-548ba, hsa-miR-19a-5p, hsa-miR-877-3p, hsa-miR-32-5p, hsa-miR-4707-3p, hsa-miR-4772-5p, hsa-miR-556-5p, hsa-miR-1914-3p, hsa-miR-301a-3p, hsa-miR-421, hsa-miR-6778-5p, hsa-miR-4776-3p, hsa-miR-320e, hsa-miR-4424, hsa-miR-6760-3p, hsa-miR-380-5p, hsa-miR-4312, hsa-miR-4708-5p, hsa-miR-556-3p, hsa-miR-6820-3p, hsa-miR-4534, hsa-miR-7150, hsa-miR-551b-5p,
hsa-miR-3666, hsa-miR-4691-3p, hsa-miR-199b-5p, hsa-miR-6763-5p, hsa-miR-665, hsa-miR-650, hsa-miR-6859-3p, hsa-miR-1587, hsa-miR-17-3p, hsa-miR-3619-5p, hsa-miR-491-5p, hsa-miR-302d-3p, hsa-miR-6754-5p, hsa-miR-375-3p, hsa-miR-6737-5p, hsa-miR-4723-3p, hsa-miR-496, hsa-miR-3191-3p, hsa-miR-4778-3p, hsa-miR-3152-3p, hsa-miR-4633-3p, hsa-miR-615-3p, hsa-miR-526b-3p, hsa-miR-6834-5p, hsa-miR-7845-5p,
hsa-miR-7156-3p, hsa-miR-4487, hsa-miR-339-5p, hsa-miR-5047, hsa-miR-4786-3p, hsa-miR-548ay-5p, hsa-miR-6822-3p, hsa-miR-6126, hsa-miR-1299, hsa-miR-6733-3p, hsa-miR-5590-3p, hsa-miR-342-5p, hsa-miR-4761-3p, hsa-miR-6819-5p, hsa-miR-6779-5p, hsa-miR-6499-3p, hsa-miR-4691-5p, hsa-miR-3116, hsa-miR-519b-3p, hsa-miR-6073, hsa-miR-8085, hsa-miR-6511b-3p, hsa-miR-454-5p, hsa-miR-4309, hsa-miR-3125,
hsa-miR-6505-3p, hsa-miR-139-5p, hsa-miR-7156-5p, hsa-miR-513c-3p, hsa-miR-6800-3p, hsa-miR-940, hsa-miR-146a-3p, hsa-miR-4798-5p, hsa-miR-4471, hsa-let-7b-5p, hsa-miR-6068, hsa-miR-4300, hsa-miR-8057, hsa-miR-6747-3p, hsa-miR-4520-3p, hsa-miR-200b-3p, hsa-miR-1297, hsa-miR-2682-5p, hsa-miR-6715b-5p, hsa-miR-1200, hsa-miR-4443, hsa-miR-7110-5p, hsa-miR-3179, hsa-miR-483-3p, hsa-miR-3945,
hsa-miR-30d-3p, hsa-miR-4510, hsa-miR-1183, hsa-miR-652-3p, hsa-miR-524-5p, hsa-miR-593-5p, hsa-miR-4475, hsa-miR-3689b-3p, hsa-miR-5581-3p, hsa-miR-4660, hsa-miR-627-5p, hsa-miR-498-5p, hsa-miR-4793-5p, hsa-miR-125a-5p, hsa-miR-544a, hsa-miR-6814-5p, hsa-miR-30e-5p, hsa-miR-378a-5p, hsa-miR-4460, hsa-miR-1976, hsa-miR-6845-3p, hsa-miR-524-3p, hsa-miR-4518, hsa-miR-142-3p, hsa-miR-889-3p,
hsa-miR-6829-5p, hsa-miR-6759-5p, hsa-miR-141-3p, hsa-miR-4286, hsa-miR-3164, hsa-miR-4768-5p, hsa-miR-4269, hsa-miR-4709-3p, hsa-miR-4740-3p, hsa-miR-6749-3p, hsa-miR-194-3p, hsa-miR-153-5p, hsa-miR-6879-3p, hsa-miR-3163, hsa-miR-326, hsa-miR-625-3p, hsa-miR-18a-5p, hsa-miR-193b-3p, hsa-miR-4671-3p, hsa-miR-548aq-5p, hsa-miR-657, hsa-miR-4291, hsa-miR-3192-5p, hsa-miR-744-3p, hsa-miR-192-5p,
hsa-miR-203b-5p, hsa-miR-4287, hsa-miR-7154-3p, hsa-miR-199a-5p, hsa-miR-626, hsa-miR-6785-5p, hsa-miR-6884-3p, hsa-miR-3191-5p, hsa-miR-548ae-5p, hsa-miR-873-5p, hsa-miR-6727-3p, hsa-miR-564, hsa-miR-378g, hsa-miR-4735-3p, hsa-miR-2909, hsa-miR-4727-3p, hsa-miR-6783-5p, hsa-miR-7107-5p, hsa-miR-219b-3p, hsa-miR-571, hsa-miR-1909-3p, hsa-miR-6777-3p, hsa-miR-4668-5p, hsa-miR-3927-5p, hsa-miR-6513-3p,
hsa-miR-6728-3p, hsa-miR-24-3p, hsa-miR-5571-3p, hsa-miR-23a-3p, hsa-miR-661, hsa-miR-2355-5p, hsa-miR-20a-5p, hsa-miR-548at-3p, hsa-miR-7110-3p, hsa-miR-1268b, hsa-miR-595, hsa-miR-6770-5p, hsa-miR-6864-5p, hsa-miR-3074-5p, hsa-miR-4525, hsa-miR-6761-5p, hsa-miR-619-3p, hsa-miR-3120-5p, hsa-miR-376a-5p, hsa-miR-148b-3p, hsa-miR-18b-5p, hsa-miR-6511a-3p, hsa-miR-19b-2-5p, hsa-miR-340-3p, hsa-miR-6888-5p,
hsa-miR-4717-3p, hsa-miR-624-3p, hsa-miR-448, hsa-miR-6509-3p, hsa-miR-548au-5p, hsa-miR-3183, hsa-miR-433-5p, hsa-miR-4762-3p, hsa-miR-520b-3p, hsa-miR-6739-5p, hsa-miR-3174, hsa-miR-494-3p, hsa-miR-26a-5p, hsa-miR-6133, hsa-miR-9-5p, hsa-miR-3065-5p, hsa-miR-212-5p, hsa-miR-3194-3p, hsa-miR-888-5p, hsa-miR-3160-3p, hsa-miR-3606-3p, hsa-miR-338-5p, hsa-miR-15b-5p, hsa-miR-3144-5p, hsa-miR-7153-3p,
hsa-miR-6756-5p, hsa-miR-105-5p, hsa-miR-939-5p, hsa-miR-191-5p, hsa-miR-6865-3p, hsa-miR-374a-3p, hsa-miR-607, hsa-miR-8080, hsa-miR-1228-3p, hsa-miR-676-3p, hsa-miR-3180-5p, hsa-miR-1184, hsa-miR-3922-5p, hsa-miR-4492, hsa-miR-200c-3p, hsa-miR-2355-3p, hsa-miR-4795-5p, hsa-miR-3152-5p, hsa-miR-495-5p, hsa-miR-148a-3p, hsa-miR-642a-5p, hsa-miR-329-5p, hsa-miR-4758-5p, hsa-miR-5187-3p, hsa-miR-6830-3p,
hsa-miR-6809-5p, hsa-miR-7973, hsa-miR-6786-3p, hsa-miR-6883-3p, hsa-miR-26b-5p, hsa-miR-22-3p, hsa-miR-4659a-5p, hsa-miR-4482-3p, hsa-miR-4266, hsa-miR-4493, hsa-miR-3689a-3p, hsa-miR-6811-3p, hsa-miR-7-5p, hsa-miR-4270, hsa-miR-6847-5p, hsa-miR-3614-3p, hsa-miR-6741-5p, hsa-miR-6083, hsa-miR-5581-5p, hsa-miR-30c-5p, hsa-miR-4736, hsa-miR-4537, hsa-miR-6836-5p, hsa-miR-3916, hsa-miR-363-3p,
hsa-miR-505-3p, hsa-miR-548aw, hsa-miR-4520-2-3p, hsa-miR-6862-5p, hsa-miR-6810-3p, hsa-miR-6736-3p, hsa-miR-1229-3p, hsa-miR-651-5p, hsa-miR-3929, hsa-miR-1237-3p, hsa-miR-4505, hsa-miR-3617-5p, hsa-miR-28-5p, hsa-miR-548al, hsa-miR-4701-3p, hsa-miR-1269a, hsa-miR-30a-5p, hsa-miR-744-5p, hsa-miR-6837-5p, hsa-miR-361-5p, hsa-miR-548x-5p, hsa-miR-6789-3p, hsa-miR-30c-2-3p, hsa-miR-6742-5p, hsa-miR-548ap-5p,
hsa-miR-4700-5p, hsa-miR-548g-5p, hsa-miR-450b-5p, hsa-miR-6849-3p, hsa-miR-140-5p, hsa-miR-144-3p, hsa-miR-6878-5p, hsa-miR-548ah-3p, hsa-miR-4802-3p, hsa-miR-1343-3p, hsa-miR-4695-5p, hsa-miR-6804-5p, hsa-miR-7852-3p, hsa-miR-3200-3p, hsa-miR-122-5p, hsa-miR-6090, hsa-miR-6840-3p, hsa-miR-4999-3p, hsa-miR-1281, hsa-miR-4727-5p, hsa-miR-761, hsa-miR-6756-3p, hsa-miR-3671, hsa-miR-1910-3p, hsa-miR-511-5p,
hsa-miR-4793-3p, hsa-let-7g-5p, hsa-miR-378c, hsa-miR-5100, hsa-miR-103a-3p, hsa-miR-4729, hsa-miR-6791-5p, hsa-miR-629-3p, hsa-miR-581, hsa-miR-6127, hsa-miR-4688, hsa-miR-1236-3p, hsa-miR-346, hsa-miR-6512-3p, hsa-miR-4465, hsa-miR-4757-5p, hsa-miR-3663-3p, hsa-miR-6893-3p, hsa-miR-5579-5p, hsa-miR-7978, hsa-miR-106a-5p, hsa-miR-6782-3p, hsa-miR-1227-3p, hsa-miR-122-3p, hsa-miR-655-5p,
hsa-miR-519c-3p, hsa-miR-7856-5p, hsa-miR-6857-5p, hsa-miR-6792-3p, hsa-miR-4512, hsa-miR-302f, hsa-miR-4445-3p, hsa-miR-1277-5p, hsa-miR-485-5p, hsa-miR-3158-5p, hsa-miR-5003-5p, hsa-miR-31-5p, hsa-miR-3679-5p, hsa-miR-3134, hsa-miR-26a-1-3p, hsa-miR-3184-5p, hsa-miR-30e-3p, hsa-miR-1248, hsa-miR-6799-5p, hsa-miR-203a-5p, hsa-miR-3529-5p, hsa-miR-181c-5p, hsa-miR-181d-3p, hsa-miR-10b-3p, hsa-miR-4472,
hsa-miR-17-5p, hsa-miR-372-5p, hsa-miR-519d-5p, hsa-miR-4265, hsa-miR-6826-5p, hsa-miR-4433a-5p, hsa-miR-6873-5p, hsa-miR-625-5p, hsa-miR-329-3p, hsa-miR-548k, hsa-miR-3926, hsa-miR-130b-3p, hsa-miR-646, hsa-miR-4685-5p, hsa-miR-5009-5p, hsa-miR-223-5p, hsa-miR-4433b-3p, hsa-miR-3169, hsa-miR-6796-3p, hsa-miR-4675, hsa-miR-4656, hsa-miR-495-3p, hsa-miR-6779-3p, hsa-miR-4682, hsa-miR-2116-3p,
hsa-miR-137-3p, hsa-miR-5588-5p, hsa-miR-1323, hsa-miR-4447, hsa-miR-4796-3p, hsa-miR-548i, hsa-miR-645, hsa-miR-99a-5p, hsa-miR-548av-3p, hsa-miR-1288-3p, hsa-miR-8054, hsa-miR-1185-1-3p, hsa-miR-548az-5p, hsa-miR-4423-5p, hsa-miR-3185, hsa-miR-193b-5p, hsa-miR-6734-3p, hsa-miR-6776-5p, hsa-miR-205-3p, hsa-miR-9-3p, hsa-miR-6780a-5p, hsa-miR-4530, hsa-miR-6867-5p, hsa-miR-4710, hsa-miR-374b-3p,
hsa-miR-6823-3p, hsa-miR-6838-5p, hsa-miR-7162-3p, hsa-miR-497-3p, hsa-miR-4255, hsa-miR-589-5p, hsa-miR-3115, hsa-miR-3622a-3p, hsa-miR-29c-3p, hsa-miR-6778-3p, hsa-miR-4680-5p, hsa-miR-548aq-3p, hsa-miR-4719, hsa-miR-512-5p, hsa-miR-4755-3p, hsa-miR-648, hsa-miR-216b-5p, hsa-miR-8084, hsa-miR-4790-3p, hsa-miR-548bb-3p, hsa-miR-614, hsa-miR-6854-3p, hsa-miR-3148, hsa-miR-6732-3p, hsa-miR-6893-5p,
hsa-miR-34a-5p, hsa-miR-1238-5p, hsa-miR-1914-5p
